# Phospholipid scramblases (PLSCR)

Organism: Homo sapiens
Source: HGNC gene groups

Scramblase is a protein responsible for the translocation of phospholipids between the two monolayers of a lipid bilayer of a cell membrane. In humans, phospholipid scramblases (PLSCRs) constitute a family of five homologous proteins that are named as PLSCR1-PLSCR5. Scramblases are not members of the general family of transmembrane lipid transporters known as flippases. Scramblases are distinct from flippases and floppases. In fact, scramblases, flippases and floppases are three different types of enzymatic groups of phospholipid transportation enzymes. The inner-leaflet facing the inside of the cell contains negatively charged amino-phospholipids and phosphatidylethanolamine. The outer-leaflet, facing the outside environment, contains phosphatidylcholine and sphingomyelin. Scramblase is an enzyme, present in the cell membrane, that can transport (scramble ) the negatively charged phospholipids from the inner-leaflet to the outer-leaflet, and vice versa. References: PMID:25479087.

Members (5):
PLSCR3, PLSCR4, PLSCR5, PLSCR2, PLSCR1

Identifier: HGNC group 954
